Gene list: Myeloid sarcoma
Species: Homo sapiens
Database: Enrichr library Rare Diseases GeneRIF Gene Lists
Set type: genes associated with a disease
Resource: https://www.ncbi.nlm.nih.gov/gene/about-generif

Genes (76):
- PAX5 (paired box 5)
- IDH1 (isocitrate dehydrogenase (NADP(+)) 1)
- GAPDH (glyceraldehyde-3-phosphate dehydrogenase)
- GATA3 (GATA binding protein 3)
- FIP1L1 (factor interacting with PAPOLA and CPSF1)
- DOK1 (docking protein 1)
- E4F1 (E4F transcription factor 1)
- SMARCB1 (SWI/SNF related BAF chromatin remodeling complex subunit B1)
- TLR4 (toll like receptor 4)
- CD200R1 (CD200 receptor 1)
- TAF15 (TATA-box binding protein associated factor 15)
- CDKN2A (cyclin dependent kinase inhibitor 2A)
- DNMT3A (DNA methyltransferase 3 alpha)
- TRIM62 (tripartite motif containing 62)
- CD274 (CD274 molecule)
- SRSF2 (serine and arginine rich splicing factor 2)
- FUS (FUS DNA/RNA binding protein)
- KIT (KIT proto-oncogene, receptor tyrosine kinase)
- TET2 (tet methylcytosine dioxygenase 2)
- FBXW7 (F-box and WD repeat domain containing 7)
- EWSR1 (EWS RNA binding protein 1)
- FLT3 (fms related receptor tyrosine kinase 3)
- KRAS (KRas proto-oncogene, GTPase)
- TBX21 (T-box transcription factor 21)
- IRAK1 (interleukin 1 receptor associated kinase 1)
- AFDN (afadin, adherens junction formation factor)
- MEIS1 (Meis homeobox 1)
- ZNF384 (zinc finger protein 384)
- CYBB (cytochrome b-245 beta chain)
- SALL4 (spalt like transcription factor 4)
- BCL2 (BCL2 apoptosis regulator)
- ELF4 (E74 like ETS transcription factor 4)
- MEN1 (menin 1)
- CREB3L2 (cAMP responsive element binding protein 3 like 2)
- CXCL12 (C-X-C motif chemokine ligand 12)
- PDGFRB (platelet derived growth factor receptor beta)
- MIR155 (microRNA 155)
- FES (FES proto-oncogene, tyrosine kinase)
- MYD88 (MYD88 innate immune signal transduction adaptor)
- FLI1 (Fli-1 proto-oncogene, ETS transcription factor)
- PTEN (phosphatase and tensin homolog)
- MCL1 (MCL1 apoptosis regulator, BCL2 family member)
- SSX2IP (SSX family member 2 interacting protein)
- JAK2 (Janus kinase 2)
- CD209 (CD209 molecule)
- CBFB (core-binding factor subunit beta)
- CCND1 (cyclin D1)
- RELB (RELB proto-oncogene, NF-kB subunit)
- RAF1 (Raf-1 proto-oncogene, serine/threonine kinase)
- TP53 (tumor protein p53)
- ELF5 (E74 like ETS transcription factor 5)
- DOK2 (docking protein 2)
- ANPEP (alanyl aminopeptidase, membrane)
- CXCR4 (C-X-C motif chemokine receptor 4)
- AMH (anti-Mullerian hormone)
- SF3B1 (splicing factor 3b subunit 1)
- IDH2 (isocitrate dehydrogenase (NADP(+)) 2)
- VTCN1 (V-set domain containing T cell activation inhibitor 1)
- MYH11 (myosin heavy chain 11)
- PDGFRA (platelet derived growth factor receptor alpha)
- PARP1 (poly(ADP-ribose) polymerase 1)
- MDM2 (MDM2 proto-oncogene)
- MAPK14 (mitogen-activated protein kinase 14)
- KMT2A (lysine methyltransferase 2A)
- MAML2 (mastermind like transcriptional coactivator 2)
- MAP2K4 (mitogen-activated protein kinase kinase 4)
- RB1 (RB transcriptional corepressor 1)
- NRAS (NRAS proto-oncogene, GTPase)
- STAG2 (STAG2 cohesin complex component)
- BCL2A1 (BCL2 related protein A1)
- NPM1 (nucleophosmin 1)
- HIF1A (hypoxia inducible factor 1 subunit alpha)
- ERG (ETS transcription factor ERG)
- MAPK1 (mitogen-activated protein kinase 1)
- CD33 (CD33 molecule)
- AIMP1 (aminoacyl tRNA synthetase complex interacting multifunctional protein 1)
